Organism: Homo sapiens
Source: miEAA, GO Annotations indirect mature

microRNAs (121):
- hsa-let-7b-5p
- hsa-miR-103a-3p
- hsa-miR-105-5p
- hsa-miR-106a-3p
- hsa-miR-106a-5p
- hsa-miR-106b-5p
- hsa-miR-107
- hsa-miR-10a-5p
- hsa-miR-1224-3p
- hsa-miR-1260a
- hsa-miR-1260b
- hsa-miR-1290
- hsa-miR-1297
- hsa-miR-130a-3p
- hsa-miR-130b-3p
- hsa-miR-130b-5p
- hsa-miR-142-5p
- hsa-miR-149-5p
- hsa-miR-151a-5p
- hsa-miR-15a-5p
- hsa-miR-15b-5p
- hsa-miR-16-5p
- hsa-miR-17-5p
- hsa-miR-181a-2-3p
- hsa-miR-1914-5p
- hsa-miR-195-5p
- hsa-miR-205-5p
- hsa-miR-20a-5p
- hsa-miR-20b-5p
- hsa-miR-2278
- hsa-miR-25-3p
- hsa-miR-26a-5p
- hsa-miR-26b-5p
- hsa-miR-2909
- hsa-miR-301a-3p
- hsa-miR-301b-3p
- hsa-miR-3064-3p
- hsa-miR-3167
- hsa-miR-3189-5p
- hsa-miR-32-3p
- hsa-miR-320a-3p
- hsa-miR-324-3p
- hsa-miR-331-3p
- hsa-miR-338-5p
- hsa-miR-33a-3p
- hsa-miR-33a-5p
- hsa-miR-340-5p
- hsa-miR-3609
- hsa-miR-365a-3p
- hsa-miR-365b-3p
- hsa-miR-3666
- hsa-miR-3667-3p
- hsa-miR-3671
- hsa-miR-3692-3p
- hsa-miR-424-5p
- hsa-miR-4272
- hsa-miR-4278
- hsa-miR-4295
- hsa-miR-4307
- hsa-miR-4310
- hsa-miR-4436b-5p
- hsa-miR-4465
- hsa-miR-4476
- hsa-miR-448
- hsa-miR-4519
- hsa-miR-4524a-5p
- hsa-miR-4524b-5p
- hsa-miR-454-3p
- hsa-miR-455-3p
- hsa-miR-4668-3p
- hsa-miR-4714-3p
- hsa-miR-4758-3p
- hsa-miR-4768-3p
- hsa-miR-4775
- hsa-miR-4796-3p
- hsa-miR-497-5p
- hsa-miR-503-5p
- hsa-miR-5089-3p
- hsa-miR-519a-3p
- hsa-miR-519b-3p
- hsa-miR-519c-3p
- hsa-miR-519d-3p
- hsa-miR-526b-3p
- hsa-miR-532-3p
- hsa-miR-548ah-5p
- hsa-miR-5590-3p
- hsa-miR-5697
- hsa-miR-5699-5p
- hsa-miR-580-3p
- hsa-miR-587
- hsa-miR-607
- hsa-miR-6074
- hsa-miR-6077
- hsa-miR-615-3p
- hsa-miR-625-3p
- hsa-miR-646
- hsa-miR-6499-3p
- hsa-miR-6509-3p
- hsa-miR-6509-5p
- hsa-miR-665
- hsa-miR-6733-3p
- hsa-miR-6734-3p
- hsa-miR-6783-5p
- hsa-miR-6789-5p
- hsa-miR-6801-3p
- hsa-miR-6810-3p
- hsa-miR-6824-5p
- hsa-miR-6826-3p
- hsa-miR-6838-5p
- hsa-miR-6868-3p
- hsa-miR-6876-5p
- hsa-miR-7-5p
- hsa-miR-7157-5p
- hsa-miR-766-5p
- hsa-miR-7853-5p
- hsa-miR-802
- hsa-miR-8065
- hsa-miR-876-5p
- hsa-miR-877-5p
- hsa-miR-92a-3p
- hsa-miR-93-5p

microRNA set: late endosomal microautophagy (GO:0061738)
